Organism: Mus musculus (genes given as human orthologs)
Source: Harmonizome dataset Allen Brain Atlas Adult Mouse Brain Tissue Gene Expression Profiles
Set type: tissue
Association: gene-tissue associations by differential expression of gene across tissues
Measurement: gene expression by in situ hybridization

High expression (1644):
PRPH2, ELMOD3, RTKN2, MCM3, LRRC10, ELF4, DERL3, CENPK, SHISAL2B, GPSM3, TRAK1, ZNF786, SLC10A6, GBP3, TRIP13, HTR2A, KLHDC10, PTCRA, PTS, SLC6A15, DSC1, ZNF750, ROPN1L, TMEM114, TRMT6,
PHF21B, GJD2, KDM2A, MAML3, H3C8, PRR23A, GSX2, RHOA, SPESP1, KRT4, ZNF408, RPL7A, POLR3E, ARRDC2, ACSM4, GATB, GREB1L, OS9, FAM114A2, KCNJ12, NUP133, RINL, BMPR2, CAMK1, UNC5B,
AIFM2, VAX1, ESF1, CATSPERB, PDE4B, ENTREP1, INTS7, TRAF4, KLHL38, TMEM163, FOSL2, ROMO1, NDUFAF1, LIPG, PIGW, TEX55, ZNF48, NPVF, NRG2, TGM5, HDHD3, RAB26, FAM170A, PMPCA, SNAI3,
TMF1, SLC35F6, TESK1, SZT2, SETBP1, ARHGAP44, ZC3H6, EMILIN3, SHANK2, CTSW, GABRG1, KCP, AGPAT3, DHRS9, STAC, POU4F3, AGPAT2, PARVB, MAST4, ADHFE1, CHAT, COL19A1, PSMB6, TRPM1, TAGLN3,
COPS3, RUNDC1, MKI67, ZNF628, B4GALNT2, ABTB2, MFSD6, IL20RA, THEM5, C3orf52, PEX5L, COP1, HSPA12B, MYO18A, RNF20, OCM, TMEM160, EEA1, BIN3, UCK1, AJUBA, CCNDBP1, AJAP1, PARD6G, GBE1,
FASTKD2, MTF1, OVCA2, ZNRD2, BTBD1, HLF, BDKRB2, GFI1B, CD5, LIPH, LGSN, MGAT5B, RIT1, BRAP, MLXIPL, TBX6, CNIH3, TRAM2, DNMT3B, ZBTB6, HOXA9, ATP1B4, CRH, KCNQ3, EFR3B,
CRISPLD2, DPYSL4, APOE, RBKS, SIN3A, ANO9, TRPV1, FXR1, IGFBP3, ASPDH, DRC10, INSIG1, BPNT2, ZC3HAV1L, FSHR, RGS17, TMED5, ATP2C2, TCF25, KMO, EARS2, OAZ1, PATL2, GPRIN2, COX6A1,
CASS4, LRRC15, SMG5, EIF4ENIF1, AXIN1, AQR, VPS11, FBXO36, PTPRCAP, LMO2, EPB41L1, CNDP1, KCNG1, SYCP3, ZNF524, MCM2, KLHDC2, BPIFA3, PRNP, HEATR6, UTRN, DSG2, MGARP, BCORL1, ARMC7,
PLA2G4A, KCNA6, KREMEN2, GBA1, MPZ, PTK7, DECR1, UTP14C, CHURC1, STAT5A, SDR16C5, NANOG, ZNF385B, NALF1, LYRM4, REM1, PLCXD2, TMC3, OBI1, ZDHHC4, RBM19, NAGA, AGO2, ZNF174, KLHL14,
FJX1, ALG9, RANBP1, TBC1D31, ODF2L, CCDC34, NUFIP1, FAM178B, MYH13, PALB2, CDC16, C6orf15, DND1, RPUSD4, SERPINI1, ENO1, LIN52, NR1D1, TIMM22, MR1, RPAP1, GARNL3, OGFOD3, SPOPL, PROM2,
COL24A1, MANBAL, GFAP, MOGAT1, TEX28, FAH, PLD5, EMILIN2, VEGFB, EEFSEC, HEMK2, PCDHA13, RIMS4, C1GALT1C1, IGF2R, ACTA2, PURG, CFP, AKAP6, SEC23IP, DNAAF9, COL22A1, TOP2A, MBNL3, BIN1,
SUCNR1, GALNT15, TULP4, GEMIN4, CPN2, CREG2, C1orf210, EVPL, DNAH11, AFM, RAB11FIP5, IL17RD, VEPH1, VPS35L, ARX, SNTG1, TP53I13, CAVIN2, TMUB2, ZNF664, ASF1B, C1D, NTF4, PDE1C, SPEN,
EPS8L3, LIN7A, XKR5, TOR4A, SINHCAF, RPL8, CD109, CBX2, VRTN, APBB2, TFPI, TMEM169, SPATA32, HNF4A, WNT8B, CNTNAP2, TRIM28, ABHD11, DNMT3A, LIG1, REG3G, MBD4, BTK, TTC34, MRNIP,
ATG16L1, AQP5, CMSS1, SFMBT2, TMEM204, SAXO1, PRKCH, LSM14B, CIMAP1A, PIH1D1, UBE2O, ESS2, DPT, GTF2A2, HSF4, ELAC2, COPRS, FOXL1, GIMAP8, DLX5, POP5, SGK2, ATP5F1A, KDM6A, SGSM2,
TMT1B, RUFY2, HACD1, PMEL, SPMAP2L, CD5L, BSND, FGB, SDF4, B4GALT4, SLC1A2, FBXL9P, PADI2, ENGASE, NR2C2, GPN3, ZNF362, FCAMR, TAAR2, ZNF366, IRAK1, TMEM150C, TAF1D, SAMHD1, HMX3,
PXMP4, CLDND2, ZNF2, TCFL5, OR52L1, RBBP5, LGI2, SMOC2, SPTA1, SGF29, PDCL, RBM4B, NCF1, MEA1, PDE7A, JUNB, PNMT, TAS2R38, PSKH1, TMEM60, NUDT16, PEAR1, PATZ1, PFN1, CIDEB,
MKKS, SLAMF9, RIPK2, TGIF2LX, EFTUD2, FRMD5, ARF4, CHMP2A, MYPN, CCNE2, C1QTNF9B, DNMBP, CREB3L1, SOX6, TLE6, PPP1CA, CD274, PREB, SERPINF1, ZC3H11D, HSD3B1, C18orf32, RABL3, BIVM, TTF2,
PGLYRP1, DPYSL5, BLTP3A, GJA8, GCNT2, FAM120A, APAF1, PLA2G5, SLC25A27, SGO2, RGS19, APLF, CPXM2, DNAAF2, RPS16, ETS1, CLEC1A, RPS20, TRIM26, ZFAND2B, DENND2C, ME1, LOC101929327, CYB5A, CCDC146,
GAB1, TANGO6, SLC18A1, ATP10B, KCNJ16, KRT35, MAGEB18, USP21, PRORP, ZNF665, TPST2, PLA1A, JKAMP, RCAN3, NOD2, IFT54, ACSL1, SNAP29, ALLC, PEX6, PGM1, CDS2, DCST1, DCTD, UBQLN3,
TADA2A, CDKAL1, ADORA3, PDLIM5, BECN1, FHIT, TADA2B, CXCL3, RNF222, UGT2B28, GNAZ, SLC6A6, ZNF235, MORN3, HGS, PIK3C3, AIRE, DRAM2, SLC26A5, CHST3, LRRC72, APLNR, TNNI3, NDRG2, CYB561D1,
BCL2L11, STMN4, SPATA20, GPR75, ADI1, HAO2, TSC22D1, IGF1, CDK6, IRF4, NLRP12, MALL, AIF1, GFER, YWHAB, CCDC66, ZNF513, ISG15, CD80, RRAGC, PNMA5, DDX20, NRCAM, TSHB, PSMD14,
MED18, AGMO, GUCY1B1, CCT8, AKT1S1, VEZF1, KANK1, MTOR, NLRC4, EPB41L5, CHM, CPNE8, CCER1, DSE, COL4A3, RPL14, ZNF251, CCDC15, RAD54B, KLF7, TTC27, NUDT21, EMD, ZFP41, MON1A,
OCIAD2, ARID4B, TXNL4B, ALPG, LRWD1, OR10Q1, CNTNAP4, SLC17A2, TROAP, DAP3, ZSWIM2, MSH6, DAZAP2, TUB, ZNF358, ZC3H12C, DHRS7, PTRH2, TXNL4A, SORT1, CTSS, RECQL4, NUF2, EIF4EBP3, PRR5,
FRMD4B, SLC39A9, TMEM37, RPS6, SYT8, UTP6, INTS6L, ZBTB21, ACSF3, TCTA, GATA2, MBP, SPAG9, FAM170B, NODAL, THAP1, B3GALT1, RAB6B, DKK4, SPRR1A, CXCL16, MC3R, ANKK1, GALNT1, ZNF341,
RASSF2, TNK1, UTP15, GIN1, CPA5, GEMIN5, SEMA4A, RHBDF1, RCL1, GRAMD2B, HGH1, ZDHHC22, PWP1, ERAS, PANX3, MARCHF1, FIGNL1, SPATA3, C2orf42, TEX12, MTCH1, CD302, ACTN2, TSR3, VANGL2,
BCL9L, SHC3, PARPBP, ANKRD61, SPMAP2, TRIM14, C11orf58, TENT5D, PLEKHM3, NOC3L, IQCK, SMPD1, DTX3, JUND, FSD1, SEC61G, BTG3, LRRC8E, RIN2, MTRF1L, OR4M1, LRRIQ3, ASB5, RFTN2, DBT,
POU4F1, PEX11B, SLC35D2, TEDC2, ADAMTS10, CAVIN1, GPX7, PMP22, LRRC34, IL21R, PNRC1, MAFK, RBBP8, SALL3, PTPN18, ATP10A, CDKN2B, ZNF76, SHH, P2RY14, SPARCL1, RYR3, ADAM19, PISD, MEN1,
CDC73, URGCP, REG1A, ZNF518A, FNDC3B, SCN7A, SLA, MYB, ZBTB42, TPPP3, SEC31A, YIPF1, TMBIM1, TPD52, CNGB3, PHAX, ZNF804A, EFHD1, KANSL2, SPRYD7, BCL6B, LAG3, CATSPER1, ATP6V1C1, GREB1,
SEPHS1, NMNAT2, ZBTB37, SEMA5B, FHIP2A, C9orf43, SLCO2A1, RAB39A, ALPK1, REEP6, TBC1D12, TBXA2R, VCPIP1, NOC2L, IHO1, SRGAP1, ETV3, AURKB, COG7, PPP2R1A, DUT, LPO, BNIPL, PTX4, DDAH2,
CASR, PDPN, FGF19, SHISAL1, RNF6, GRIN3B, BACH2, CCNB2, KMT2C, ANO2, TRAF7, SFRP1, MYH7, DBNL, HUS1, IRF7, RRAS, ZNF865, PHLDB2, SOX10, AHSG, SASS6, OR6A2, CCNA1, ADCY7,
FAM168B, UBE2Z, ANKRD33, LIPT2, RGS5, EPHA8, ITLN1, MRGPRX1, RBM44, USF1, DHDH, FIG4, MRPL37, KXD1, ABCC5, SLCO3A1, UBE2D1, MYRFL, ZNF3, C1orf52, PPP2CB, COX16, CASKIN2, YJU2B, NECAB2,
TBKBP1, GDF15, TRMT11, ARNT2, PNRC2, OAZ2, ITGAE, DNAJB4, RAB20, NR3C1, GRIP1, AMT, TNIP3, ESPL1, DENND4B, ZSCAN12, VCP, IQCJ, GLI2, KLC4, MARCHF4, SLC15A3, CAPN3, PID1, RIC8A,
CPNE4, RNFT1, TRMT10B, ABCA4, PRSS21, OR1M1, CYTH2, LHX5, NDUFA2, CCL17, XRN2, DRC2, CNIH1, SCAMP4, FAM171A2, NR3C2, RWDD2B, MLXIP, RPL6, SELENOK, BCL2L12, OR4B1, SNAP91, OR6S1, CD300LG,
GPER1, GAS1, FMC1, FAM180A, LETM2, USP36, TGM4, SMARCAL1, TMEM54, ABCC6, C21orf91, FOXI2, HTRA2, RPH3A, TTC36, PRDM9, GPR155, RNF34, UBR4, HOXD3, CST7, EXOC5, RBPJ, ERCC8, RAN,
PTPMT1, MAPK3, ZNF503, CFAP20, ATP5F1C, TMOD3, STRC, PDC, DNAJA1, TNS2, ABHD10, SNX20, AKAP3, RASGRP3, ECSIT, RIBC1, TRAP1, PDK3, ADGRG4, RBBP4, GDAP2, HIRA, METTL4, ST8SIA4, SETD7,
WDR31, CHCHD4, DNAJC6, STK35, SLC2A5, MAP3K11, PDCD2L, CSNK2A2, PAIP2, HS1BP3, CLASP1, GLT1D1, SLCO6A1, RNF115, VNN1, KRT31, MPZL3, GRAMD2A, PSMA6, GPR45, IL33R, NIPAL4, DPM3, RBP2, HMGCS2,
WDR76, ZNF565, CRTC3, C3, MAPK9, GPRC5B, SEMA3C, E2F1, SECISBP2, FOXO4, NCOA2, LRRC3B, BTF3L4, CERS5, SLC33A2, C1orf174, BCAT2, TADA3, LRRC10B, ADAMTS16, SH3RF3, POU2AF2, MUM1, INSR, SP4,
BEND3, DCSTAMP, SAMD4A, ZNF496, ACP6, TMC6, IL20RB, BORCS8, TRAK2, TAFA5, SLC13A4, COL6A2, LY9, ANKRD46, CADPS, RAB3GAP2, GPRASP1, SEC16B, NOP9, PLIN4, RTL4, YPEL5, LTF, SMARCA4, ADGRG2,
BEAN1, TTC9, ZFP30, TAFAZZIN, CYP1A1, KRT17, RETN, C1GALT1, AMZ1, AGTR1, MDK, GLMN, SPCS2, MPDZ, MATCAP2, PPP1R3A, TNS3, LVRN, CTSV, PTF1A, ZNF567, SULT4A1, FAM124A, MINDY1, STAMBPL1,
CD207, PPCS, SLC51A, CALB1, LIG3, REG1B, SLC9B2, GATAD1, POLR1C, DPH6, PRUNE2, S100PBP, INAVA, RCBTB2, TRIP11, TMEM97, ATP11A, GTF2B, RIOK1, TSTD2, EFCC1, SLC35F4, CYP4F22, LRRC52, RAB33B,
FBXO17, DMC1, BPNT1, IKZF1, SPAG7, HEXA, PSMA5, S100A5, KPNB1, RASGEF1B, STAG3, ZFP69, LILRB4, KCNE3, SEZ6L, GET1, MOK, BPIFB2, RAB34, ARHGEF17, IL15RA, HIP1R, AGR3, AKNAD1, HPCA,
LIAT1, RNF151, ATP13A2, MARCHF10, TLCD3A, TMEM95, BAZ2B, CCDC181, CASP8AP2, SFRP4, GSDMD, KATNBL1, WBP2NL, MED19, ATP5PB, LPXN, PSAPL1, SH3BGRL2, ZC3H8, CCDC83, RARA, CDC5L, INTS9, PRDM10, HAPLN2,
LRRC8A, PCBP3, DOK4, RANBP6, NOTCH3, PSMB1, RIMOC1, TPP1, CINP, FGF12, SLC25A25, ATRX, SLC22A13, HYAL1, SHQ1, OXA1L, RTCB, TBC1D23, SNX32, UXT, MPP4, RAB11FIP4, LEPROT, CCT4, PHTF2,
MYBBP1A, TTC8, CCDC43, LETMD1, PKD1L1, SFTPD, CBR3, FAM20C, TSC22D4, LAMP1, PSMD11, ADAMTS14, NSRP1, ADRA1D, SEPTIN14, RALGAPB, CER1, FAM234A, APC, DMWD, METTL26, BIRC5, SEC16A, ZNF827, NR2E3,
CRACR2B, DPYD, NME2, PXYLP1, SLF1, EDEM3, TDRD3, CTSK, MIP, DNAI7, THOC2, COPS9, CPA6, ZNF202, HOXD8, EXOC6, IFI35, PDZK1, FDX1, PRPSAP2, AZIN2, TWNK, SH3GLB2, CYP2C18, SUPT3H,
GAL, DNASE1L1, PITPNM3, KDM4B, CDC50B, CSNK1G3, EIF3F, BSG, FADS1, CCNL1, CSDE1, FMN1, NUS1, ADAM29, PFKL, GRAP, IQSEC3, VPS4A, AKR1D1, STK38L, RTL8C, HOGA1, MMP23B, GALM, NFKBIE,
MGST3, FBXO2, TAF11, CLCN1, PDE8A, NOL7, NHP2, ZG16, GML, PLG, TMEM171, MTNAP1, TBC1D9B, FA2H, OR13J1, OR7A17, ADAMTS6, QPRT, HELZ, GKN2, OLFM2, ANGPTL1, KCNRG, CABP4, CKAP2L,
CTDSPL, LIN9, TERB2, GSK3B, CRB2, PRKD2, KANK3, APP, XK, YTHDF1, HDX, IFNGR1, CAV1, EVA1A, FNDC11, SDR39U1, ZFX, GIMAP4, TTBK1, HERC6, TGDS, CLDN12, ADCY3, RFT1, CMTM5,
PEX26, CCDC47, ZNF839, YWHAZ, FGD4, HUNK, NCAPG, SPATA7, COLEC11, LGR5, HAX1, TIMP1, FRS3, SEMA6C, PPP1R7, MRTFA, KRTAP13-2, TINAG, DCUN1D1, BRCA2, ZDHHC9, LXN, FZD6, OXSR1, SEMA4F,
DENND4A, NEURL3, RAB4A, APC2, SLC8B1, JMJD8, NHEJ1, IL12RB1, RPS6KA2, WNT7A, PRPF18, GCNT3, UROD, CCDC127, C2orf81, ZBP1, FAF2, NUP153, AKR1E2, RNF213, PNPLA6, DSG3, ZBTB41, RPS6KL1, ZNF292,
AWAT1, KCTD15, ZFTRAF1, SSH2, NUDT18, UQCRFS1, ANLN, FNBP1, CENPP, FAM124B, FARSA, TRPC5, MMP3, METTL14, POGLUT2, AGTPBP1, PIGP, GSN, ABCA2, ATF3, JAML, UBQLNL, GPANK1, TLR7, MAGEB1,
PSENEN, PPIH, SUSD5, CRTAC1, RYK, CLCN3, XIRP2, MPND, TMEM266, ITGA11, SETDB2, FGG, TIE1, ATP6V0B, AGTRAP, DSTN, G3BP1, ZP2, ACTR2, CPA1, ZNF516, SLC16A5, NKAIN3, GOLGB1, PHKB,
TMEM52B, GPR26, AHCYL1, GTF3C4, UGT3A1, ANGEL2, TMEFF1, NDRG1, ZP3, UBFD1, SLC35A5, BBS2, FAM221A, TNNT2, ZFTA, RLBP1, TCAF2, IFT74, TMPRSS11A, EDDM3B, ATP9B, NECTIN3, CDC42BPB, ERMARD, LIPM,
AKAP1, MORF4L2, PRKACB, STOML2, VPS13C, IP6K2, KLRG1, G0S2, FBXW9, TMC4, ZBTB10, TMCO4, SGCE, PPARG, SLAMF6, KHDRBS3, CLEC14A, TAF4, SPACA4, SNX11, SUGP2, SAA2-SAA4, ZNF521, PLAC8, PLEKHM1,
LSM6, MRPS35, PKN2, EDEM1, CPM, CBY1, CRABP2, GUCA1B, THEMIS, RAD54L, TMEM125, FOSL1, SFN, FDXACB1, NMU, PURB, METTL6, G6PD, DMAC2L, COPB2, KNSTRN, PHKG1, ARSJ, ZNF208, GFRA3,
ADRA2A, PUDP, PKD2L2, TBATA, PPP2R2C, SEH1L, HDLBP, RBMX2, MREG, CPAP, HEY1, ISYNA1, BCAS2, CTF1, KIT, CRYBG1, BTBD10, SSC4D, RAD51C, MYO1H, EPHX3, CRADD, MSMO1, SGSM3, P2RX4,
STK3, SCN3B, GALNT7, RGL2, GJA5, GALNT11, UBA2, PRDM14, SELENOV, MAPRE3, XPNPEP2, UBASH3A, TUBB2A, SLC35G2, SLCO5A1, PCGF3, SAMD11, EPPK1, LGALS9B, MAP7D1, WNT1, HAND1, RGSL1, SPNS3, SURF1,
NDNF, CCDC32, ABLIM2, GUK1, EPHB4, DDX28, ASIC2, LY75, CYP26B1, LMX1B, BRCC3, TUT1, NAGK, TGFB3, SACK1H, OR1S1, PSMB5, BMP5, MYF5, OBSCN, C10orf71, ZNF438, HMGB4, FECH, DTX2,
DDR1, CLCC1, DEPDC5, INPP5F, MRPL57, ERCC6L, CCAR1, LYZL1, LEFTY1, KRTCAP2, MCM6, NFE2L2, ZNF354B, PAPLN, OR5J2, ZNF627, SH3BP5L, CDCA4, CCDC93, FILIP1L, BRAT1, DLGAP3, C16orf78, PLA2G1B, PLET1,
PTPN14, ZBTB4, PLIN2, CCDC61, PSPN, USP50, MTR, STARD6, SPOCK2, RUNX1T1, PRG2, CREBZF, PPM1G, APCS, SF3B1, MDC1, CD79B, PTPRT, IL2RA, FAM209B, MBL2, GK5, DNAJC27, PLA2G6, EIF2B2,
SNCB, FASLG, ZPR1, NUDCD2, CPXCR1, KCNJ8, MYOZ1, MBLAC2, POU2F3, SLC16A14, IL6R, TRIB3, CENPF, NRG3, TMEM205, ATOSB, RACK1, CTLA4, CTRL, EFHC2, SSNA1, LDOC1, CMTM3, TXN2, ZBTB40,
SRD5A3, ACACA, CAND2, UGT1A6, COMMD3-BMI1, DENND10, CYP1B1, ARPC2, MED4, RAB38, SERPINA1, PLSCR5, MCPH1, RBPJL, RNF139, RUNX1, C3orf38, PRP4K, KCTD5, CD177, UEVLD, RUFY4, WDR81, CRYBB1, TEK,
SNAP23, LOXL4, MYL9, DUSP2, MTFP1, IGSF3, SLC12A7, ADAM21, EPPIN-WFDC6, TAS2R1, SNCG, TRAPPC3L, WFDC5, ARHGEF2, FOXP4, PTPRR, HEPACAM, RPH3AL, TPR, MTF2, STK31, KIF13B, ATP1B3, OR10V1, TNFRSF11B,
WDR48, KLHL25, IPO13, UFL1, SLC5A8, BMPR1B, MAP4K5, PDIK1L, PADI1, SBNO1, SEMA3D, KLHL26, DLX2, SMTNL2, GMFB, ELOA, TRIB2, SMG9, ASB2, SNRK, TRPC3, C11orf86, CLDN14, HIPK1, SLC9A1,
PRKAG3, ABCG1, WFDC2, TSSK2, POU2AF1, IL21, RAB8A, SLC25A37, XXYLT1, SLC5A6, TMEM250, TTC38, SIGMAR1, TUBGCP3, DDX55, S100A10, DUS1L, TRAF5, TMEM38A, ACADM, AGR2, FAM217A, MOCOS, GBP5, SCAMP1,
CREB3L3, GJB1, TOP3B, DNAJB7, H2AZ2, TOP3A, ACER1, E2F4, SNED1, CFB, GEMIN6, MYC, PARVG, FSTL1, DCAF12L2, MKRN1, PRODH2, NLRP5, WNT6

Gene set: r9 part of paragigantocellular nucleus
